Organism: Aspergillus nidulans FGSC A4
Source: Gene Ontology annotations
Aspect: biological process
Evidence codes: IBA biological aspect of ancestor

Genes annotated directly (3):
- ANIA_01779 (protein serine/threonine kinase activating protein nimO): involved in, IBA
- ANIA_01867 (cyclin-dependent serine/threonine-protein kinase phoB): involved in, IBA
- ANIA_08261 (cyclin-dependent serine/threonine-protein kinase phoA): involved in, IBA

Further genes annotated to more specific terms (70):
AN3737, ANIA_00103, ANIA_00302, ANIA_00556, ANIA_00696, ANIA_00844, ANIA_00872, ANIA_01535, ANIA_01545, ANIA_01759, ANIA_02130, ANIA_02439, ANIA_02511, ANIA_02927, ANIA_02969, ANIA_03065, ANIA_03159, ANIA_03372, ANIA_03450, ANIA_03619, ANIA_03620, ANIA_03927, ANIA_03946, ANIA_04085, ANIA_04169,
ANIA_04279, ANIA_04571, ANIA_04735, ANIA_05165, ANIA_05494, ANIA_05495, ANIA_05516, ANIA_05815, ANIA_05820, ANIA_05822, ANIA_05881, ANIA_06044, ANIA_06288, ANIA_06616, ANIA_06878, ANIA_06896, ANIA_06977, ANIA_07563, ANIA_07737, ANIA_08002, ANIA_08013, ANIA_08751, ANIA_08876, ANIA_09413, ANIA_09435,
ANIA_09467, ANIA_10088, ANIA_10307, ANIA_10394, atrA, bimG, ccr4, cdcA, cpcC, dot1, flbD, mus81, nimE, nimT, nimX, pbsA, skpA, ste20, tel1, tof1

GO term: regulation of cell cycle phase transition
Any process that modulates the frequency, rate or extent of cell cycle phase transition.
Identifier: GO:1901987
Synonyms: cell cycle control; regulation of cell cycle transition
Parent terms: is a regulation of cell cycle process
Regulates: regulates cell cycle phase transition
Child terms with annotated genes: regulation of cell cycle checkpoint (6); negative regulation of cell cycle phase transition (50); positive regulation of cell cycle phase transition (21); regulation of mitotic cell cycle phase transition (51); regulation of meiotic cell cycle phase transition (5); regulation of metaphase/anaphase transition of cell cycle (18); regulation of cell cycle G2/M phase transition (22); regulation of cell cycle G1/S phase transition (7)
